# GO0034747 axin apc beta catenin gsk3b complex

Organism: Mus musculus
Source: miEAA, miRWalk GO mature

microRNAs (11):
- mmu-miR-124-3p
- mmu-miR-200a-3p
- mmu-miR-24-3p
- mmu-miR-26a-5p
- mmu-miR-27b-3p
- mmu-miR-29b-3p
- mmu-miR-30e-5p
- mmu-miR-324-3p
- mmu-miR-425-5p
- mmu-miR-758-3p
- mmu-miR-9-5p
